# depressive disorder

Organism: Danio rerio
Source: Alliance of Genome Resources disease annotations
Evidence codes: IEA electronic annotation; TAS traceable author statement

A mood disorder characterized by persistent sadness, emptiness, or irritability and decreased ability to function.

Associated genes (182):
- abat: implicated via orthology, IEA based on Abat (Rno)
- adra2a (adrenoceptor alpha 2A): implicated via orthology, IEA based on Adra2a (Rno)
- apcs: marker via orthology, IEA based on CRP (Hsa)
- atp5pd: implicated via orthology, IEA based on Atp5pd (Rno)
- baxa: marker via orthology, IEA based on Bax (Rno)
- bcl2l1: marker via orthology, IEA based on Bcl2l1 (Rno)
- bdnf: marker via orthology, IEA based on BDNF (Hsa), Bdnf (Rno) | implicated via orthology, IEA based on Bdnf (Rno)
- becn1: marker via orthology, IEA based on BECN1 (Hsa)
- brsk1a: implicated via orthology, IEA based on sad-1 (Cel)
- brsk1b: implicated via orthology, IEA based on sad-1 (Cel)
- brsk2a (BR serine/threonine kinase 2a): implicated via orthology, IEA based on sad-1 (Cel)
- brsk2b: implicated via orthology, IEA based on sad-1 (Cel)
- calhm2.1: implicated via orthology, IEA based on Calhm2 (Mmu)
- cat: marker via orthology, IEA based on CAT (Hsa)
- cdk5: implicated via orthology, IEA based on Cdk5 (Rno)
- cdk5r1a: marker via orthology, IEA based on Cdk5r1 (Rno)
- chata: marker via orthology, IEA based on Chat (Rno)
- chrm2a: marker via orthology, IEA based on Chrm2 (Rno)
- chrm2b: marker via orthology, IEA based on Chrm2 (Rno)
- chrna3: marker via orthology, IEA based on Chrna3 (Rno)
- chrnb3a: implicated via orthology, IEA based on CHRNB3 (Hsa) | marker via orthology, IEA based on Chrnb3 (Rno)
- chrnb3b: marker via orthology, IEA based on Chrnb3 (Rno) | implicated via orthology, IEA based on CHRNB3 (Hsa)
- chrnb5a (cholinergic receptor, nicotinic, beta 5a): marker via orthology, IEA based on Chrnb4 (Rno)
- cplx2b: implicated via orthology, IEA based on cpx-1 (Cel)
- cplx3a: implicated via orthology, IEA based on cpx-1 (Cel)
- cplx3b: implicated via orthology, IEA based on cpx-1 (Cel)
- cplx4a (complexin 4a): implicated via orthology, IEA based on cpx-1 (Cel)
- cplx4b: implicated via orthology, IEA based on cpx-1 (Cel)
- cplx4c: implicated via orthology, IEA based on cpx-1 (Cel)
- creb1a: marker via orthology, IEA based on Creb1 (Rno)
- creb1b: marker via orthology, IEA based on Creb1 (Rno)
- crhb (corticotropin releasing hormone b): marker via orthology, IEA based on Crh (Rno)
- crhbp: implicated via orthology, IEA based on CRHBP (Hsa) | marker via orthology, IEA based on Crhbp (Rno)
- crp3: marker via orthology, IEA based on CRP (Hsa)
- crp4: marker via orthology, IEA based on CRP (Hsa)
- crp5: marker via orthology, IEA based on CRP (Hsa)
- crp6: marker via orthology, IEA based on CRP (Hsa)
- crp7: marker via orthology, IEA based on CRP (Hsa)
- cyp1a: marker via orthology, IEA based on Cyp1a2 (Rno)
- cyp2y3: marker via orthology, IEA based on Cyp2b1 (Rno), Cyp2c11 (Rno)
- cyp3a65 (cytochrome P450, family 3, subfamily A, polypeptide 65): marker via orthology, IEA based on Cyp3a23-3a1 (Rno)
- cyp3c1: marker via orthology, IEA based on Cyp3a23-3a1 (Rno)
- cyp3c3 (cytochrome P450, family 3, subfamily c, polypeptide 3): marker via orthology, IEA based on Cyp3a23-3a1 (Rno)
- cyp3c4: marker via orthology, IEA based on Cyp3a23-3a1 (Rno)
- dbh: marker via orthology, IEA based on Dbh (Rno)
- dcc: implicated via orthology, IEA based on unc-40 (Cel)
- drd1a: implicated via orthology, IEA based on Dop1R1 (Dme)
- drd1b: marker via orthology, IEA based on Drd1 (Rno) | implicated via orthology, IEA based on Dop1R1 (Dme)
- drd2a: marker via orthology, IEA based on Drd2 (Rno) | implicated via orthology, IEA based on DRD2 (Hsa)
- drd2b: marker via orthology, IEA based on Drd2 (Rno) | implicated via orthology, IEA based on DRD2 (Hsa)
- drd5a: implicated via orthology, IEA based on Dop1R1 (Dme)
- esr2a: implicated via orthology, IEA based on Esr2 (Rno)
- esr2b (estrogen receptor 2b): implicated via orthology, IEA based on Esr2 (Rno)
- fosaa: marker via orthology, IEA based on Fos (Rno)
- fosab: marker via orthology, IEA based on Fos (Rno)
- fosb: marker via orthology, IEA based on FOSB (Hsa)
- gabra5 (gamma-aminobutyric acid type A receptor subunit alpha5): implicated via orthology, IEA based on GABRA5 (Hsa)
- gabrb1: implicated via orthology, IEA based on GABRB1 (Hsa)
- galntl6: implicated via orthology, IEA based on gly-10 (Cel)
- gata1a: marker via orthology, IEA based on Gata1 (Rno) | implicated via orthology, IEA based on GATA1 (Hsa)
- gata1b: marker via orthology, IEA based on Gata1 (Rno) | implicated via orthology, IEA based on GATA1 (Hsa)
- gata2a: implicated via orthology, IEA based on GATA2 (Hsa)
- gata2b: implicated via orthology, IEA based on GATA2 (Hsa)
- gdnfa: implicated via orthology, IEA based on GDNF (Hsa)
- gdnfb: implicated via orthology, IEA based on GDNF (Hsa)
- gnb3a: implicated via orthology, IEA based on GNB3 (Hsa)
- gnb3b: implicated via orthology, IEA based on GNB3 (Hsa)
- gpm6aa: implicated via orthology, IEA based on nmgp-1 (Cel)
- gpm6ab (glycoprotein M6Ab): implicated via orthology, IEA based on nmgp-1 (Cel)
- gpm6ba (glycoprotein M6Ba): implicated via orthology, IEA based on nmgp-1 (Cel)
- gpm6bb: implicated via orthology, IEA based on nmgp-1 (Cel)
- gpx1a: implicated via orthology, IEA based on GPX1 (Hsa)
- gpx1b: implicated via orthology, IEA based on GPX1 (Hsa)
- gpx3: marker via orthology, IEA based on Gpx3 (Rno)
- gria1a: implicated via orthology, IEA based on glr-1 (Cel)
- gria1b (glutamate ionotropic receptor AMPA type subunit 1b): implicated via orthology, IEA based on glr-1 (Cel)
- gria2a (glutamate ionotropic receptor AMPA type subunit 2a): implicated via orthology, IEA based on glr-1 (Cel)
- gria3a: implicated via orthology, IEA based on glr-1 (Cel)
- gria3b: implicated via orthology, IEA based on glr-1 (Cel)
- gria4a (glutamate ionotropic receptor AMPA type subunit 4a): implicated via orthology, IEA based on glr-1 (Cel)
- grik1b: implicated via orthology, IEA based on glr-1 (Cel)
- gsk3ba: marker via orthology, IEA based on Gsk3b (Rno)
- hipk1a: implicated via orthology, IEA based on hpk-1 (Cel)
- hipk3a: implicated via orthology, IEA based on hpk-1 (Cel)
- hipk3b: implicated via orthology, IEA based on hpk-1 (Cel)
- htr1aa: implicated via orthology, IEA based on HTR1A (Hsa)
- htr1ab: implicated via orthology, IEA based on HTR1A (Hsa)
- htr2aa: marker via orthology, IEA based on Htr2a (Rno)
- htr2ab: marker via orthology, IEA based on Htr2a (Rno)
- htr3b: implicated via orthology, IEA based on HTR3B (Hsa)
- igf1: marker via orthology, IEA based on IGF1 (Hsa)
- igsf9a: implicated via orthology, IEA based on igcm-2 (Cel)
- igsf9b: implicated via orthology, IEA based on igcm-2 (Cel)
- igsf9ba: implicated via orthology, IEA based on igcm-2 (Cel)
- igsf9bb (immunoglobulin superfamily, member 9Bb): implicated via orthology, IEA based on igcm-2 (Cel)
- il1b: marker via orthology, IEA based on IL1B (Hsa), Il1b (Rno)
- il1fma: implicated via orthology, IEA based on IL1RN (Hsa)
- il6: implicated via orthology, IEA based on IL6 (Hsa) | marker via orthology, IEA based on IL6 (Hsa), Il6 (Rno)
- il6r: marker via orthology, IEA based on Il6r (Rno)
- jun: marker via orthology, IEA based on Jun (Rno)
- kmo: marker via orthology, IEA based on Kmo (Rno)
- l1camb: marker via orthology, IEA based on L1cam (Rno)
- lhx6a: implicated via orthology, IEA based on lim-4 (Cel)
- lhx6b: implicated via orthology, IEA based on lim-4 (Cel)
- lhx8a: implicated via orthology, IEA based on lim-4 (Cel)
- lhx9: implicated via orthology, IEA based on ttx-3 (Cel)
- mapk1: marker via orthology, IEA based on MAPK1 (Hsa)
- mc4r: implicated via orthology, IEA based on Mc4r (Rno)
- mfn2: marker via orthology, IEA based on Mfn2 (Rno)
- ncam1a (neural cell adhesion molecule 1a): marker via orthology, IEA based on Ncam1 (Rno)
- ncam1b: marker via orthology, IEA based on Ncam1 (Rno)
- ndufb7: marker via orthology, IEA based on Ndufb7 (Rno)
- nefla (neurofilament light chain a): marker via orthology, IEA based on Nefl (Rno)
- neflb: marker via orthology, IEA based on Nefl (Rno)
- neo1a: implicated via orthology, IEA based on unc-40 (Cel)
- neo1b: implicated via orthology, IEA based on unc-40 (Cel)
- ngfa: marker via orthology, IEA based on Ngf (Rno)
- ngfb: marker via orthology, IEA based on Ngf (Rno)
- ngfra: implicated via orthology, IEA based on NGFR (Hsa)
- ngfrb: implicated via orthology, IEA based on NGFR (Hsa)
- nos1: implicated via orthology, IEA based on Nos1 (Rno)
- nos1apa: implicated via orthology, IEA based on Nos1ap (Rno)
- nppc: implicated via orthology, IEA based on NPPC (Hsa)
- npy: implicated via orthology, IEA based on NPY (Hsa), Npy (Rno) | marker via orthology, IEA based on Npy (Rno)
- npy1r: implicated via orthology, IEA based on Npy1r (Rno)
- nr3c1 (nuclear receptor subfamily 3, group C, member 1 (glucocorticoid receptor)): implicated, TAS (s357) PMID:22641177 | implicated via orthology, IEA based on Nr3c1 (Rno)
- ntrk2a: marker via orthology, IEA based on Ntrk2 (Rno)
- nts: implicated via orthology, IEA based on NTS (Hsa)
- oprk1 (opioid receptor, kappa 1): implicated via orthology, IEA based on OPRK1 (Hsa)
- oprm1: implicated via orthology, IEA based on OPRM1 (Hsa)
- oxtra: implicated via orthology, IEA based on OXTR (Hsa)
- oxtrb: implicated via orthology, IEA based on OXTR (Hsa)
- panx1a: implicated via orthology, IEA based on PANX1 (Hsa)
- panx1b: implicated via orthology, IEA based on PANX1 (Hsa)
- pawr: marker via orthology, IEA based on Pawr (Rno)
- pde4ba: implicated via orthology, IEA based on pde-4 (Cel)
- pde4bb: implicated via orthology, IEA based on pde-4 (Cel)
- pde4ca: implicated via orthology, IEA based on pde-4 (Cel)
- pde4cb (phosphodiesterase 4C, cAMP-specific b): implicated via orthology, IEA based on pde-4 (Cel)
- pde4d: implicated via orthology, IEA based on Pde4d (Rno), pde-4 (Cel)
- pdpk1a: implicated via orthology, IEA based on pdk-1 (Cel)
- pdpk1b: implicated via orthology, IEA based on pdk-1 (Cel)
- pdyn: implicated via orthology, IEA based on Pdyn (Rno)
- plp1a: implicated via orthology, IEA based on nmgp-1 (Cel)
- plp1b: implicated via orthology, IEA based on nmgp-1 (Cel)
- prep: marker via orthology, IEA based on Prep (Rno)
- prl (prolactin): marker via orthology, IEA based on PRL (Hsa)
- prl2: marker via orthology, IEA based on PRL (Hsa)
- rbfox1 (RNA binding fox-1 homolog 1): implicated via orthology, IEA based on fox-1 (Cel)
- rbfox1l: implicated via orthology, IEA based on fox-1 (Cel)
- rbfox2: implicated via orthology, IEA based on fox-1 (Cel)
- rbfox3a: implicated via orthology, IEA based on fox-1 (Cel)
- rbfox3b: implicated via orthology, IEA based on fox-1 (Cel)
- ren: marker via orthology, IEA based on REN (Hsa)
- rgs6 (regulator of G protein signaling 6): implicated via orthology, IEA based on egl-10 (Cel)
- rgs7a: implicated via orthology, IEA based on egl-10 (Cel)
- rgs7b: implicated via orthology, IEA based on egl-10 (Cel)
- rnf103: implicated via orthology, IEA based on Rnf103 (Rno)
- s100a10a: marker via orthology, IEA based on S100a10 (Rno)
- s100a10b (S100 calcium binding protein A10b): marker via orthology, IEA based on S100a10 (Rno)
- s100b: marker via orthology, IEA based on S100b (Rno)
- serpine1 (serpin peptidase inhibitor, clade E (nexin, plasminogen activator inhibitor type 1), member 1): implicated via orthology, IEA based on Serpine1 (Rno)
- si:zfos-411a11.2 (si:zfos-411a11.2): marker via orthology, IEA based on Cyp2b1 (Rno), Cyp2c11 (Rno)
- slc35d1a: implicated via orthology, IEA based on sqv-7 (Cel)
- slc35d2 (solute carrier family 35 member D2): implicated via orthology, IEA based on sqv-7 (Cel)
- slc5a7a (solute carrier family 5 member 7a): implicated via orthology, IEA based on SLC5A7 (Hsa)
- slc6a2: marker via orthology, IEA based on Slc6a2 (Rno)
- slc6a4a: implicated via orthology, IEA based on SLC6A4 (Hsa); IEA based on SLC6A4 (Hsa), SerT (Dme), Slc6a4 (Rno)
- slc6a4b: implicated via orthology, IEA based on SLC6A4 (Hsa), SerT (Dme); IEA based on SLC6A4 (Hsa)
- sncga: marker via orthology, IEA based on Sncg (Rno)
- sncgb (synuclein, gamma b (breast cancer-specific protein 1)): marker via orthology, IEA based on Sncg (Rno)
- stk33: implicated via orthology, IEA based on STK33 (Hsa)
- tbx2a (T-box transcription factor 2a): implicated via orthology, IEA based on tbx-2 (Cel)
- tbx2b: implicated via orthology, IEA based on tbx-2 (Cel)
- th: marker via orthology, IEA based on Th (Rno)
- tph1a: marker via orthology, IEA based on Tph1 (Rno) | implicated via orthology, IEA based on TPH1 (Hsa)
- tph1b: implicated via orthology, IEA based on TPH1 (Hsa) | marker via orthology, IEA based on Tph1 (Rno)
- tph2: marker via orthology, IEA based on Tph2 (Rno)
- uqcrb: marker via orthology, IEA based on Uqcrb (Rno)
- xirp2a: implicated via orthology, IEA based on XIRP2 (Hsa)
- xirp2b (xin actin binding repeat containing 2b): implicated via orthology, IEA based on XIRP2 (Hsa)
- zgc:153993: marker via orthology, IEA based on Bax (Rno)

Further genes annotated to more specific terms (57):
- ntrk2b (neurotrophic tyrosine kinase, receptor, type 2b)
- eif4bb (eukaryotic translation initiation factor 4Bb)
- apoa4b.2 (apolipoprotein A4 b, tandem duplicate 2)
- disc1 (DISC1 scaffold protein)
- marcksa (myristoylated alanine-rich protein kinase C substrate a)
- cntnap2a (contactin associated protein 2a)
- mc1r (melanocortin 1 receptor)
- hap1 (huntingtin associated protein 1)
- ptenb (phosphatase and tensin homolog B)
- adcy3a (adenylate cyclase 3a)
- nrg1 (neuregulin 1)
- htr2cl1 (5-hydroxytryptamine (serotonin) receptor 2C, G protein-coupled-like 1)
- calm2b (calmodulin 2b, (phosphorylase kinase, delta))
- med12 (mediator complex subunit 12)
- foxp2 (forkhead box P2)
- apoa1b (apolipoprotein A1b)
- raph1a (Ras association (RalGDS/AF-6) and pleckstrin homology domains 1a)
- dgkaa (diacylglycerol kinase, alpha a)
- cadm1a (cell adhesion molecule 1a)
- dusp1 (dual specificity phosphatase 1)
- cahz (carbonic anhydrase)
- crtc1b (CREB regulated transcription coactivator 1b)
- gabrd (gamma-aminobutyric acid type A receptor subunit delta)
- hsp70l (heat shock cognate 70-kd protein, like)
- hsp70.3 (heat shock cognate 70-kd protein, tandem duplicate 3)
- fkbp5 (FKBP prolyl isomerase 5)
- tent5ab (terminal nucleotidyltransferase 5Ab)
- pcloa (piccolo presynaptic cytomatrix protein a)
- apoa1a (apolipoprotein A1a)
- arrb1 (arrestin, beta 1)
- hsp70.1 (heat shock cognate 70-kd protein, tandem duplicate 1)
- ptena (phosphatase and tensin homolog A)
- eif4ba (eukaryotic translation initiation factor 4Ba)
- npy2rl (neuropeptide Y receptor Y2, like)
- psme1 (proteasome activator subunit 1)
- pclob (piccolo presynaptic cytomatrix protein b)
- ctnnd2a (catenin delta 2a)
- il10 (interleukin 10)
- adcy3b (adenylate cyclase 3b)
- crtc1a (CREB regulated transcription coactivator 1a)
- ctnnd2b (catenin delta 2b)
- hspa1b (heat shock protein family A (Hsp70) member 1B)
- htr1b (5-hydroxytryptamine receptor 1B)
- marcksb (myristoylated alanine-rich protein kinase C substrate b)
- atosb (atos homolog b)
- tlr7 (toll-like receptor 7)
- syn1 (synapsin I)
- raph1b (Ras association (RalGDS/AF-6) and pleckstrin homology domains 1b)
- dgkab (diacylglycerol kinase, alpha b)
- apoa4b.1 (apolipoprotein A4 b, tandem duplicate 1)
- cntnap2b (contactin associated protein 2b)
- apoa4a (apolipoprotein A4 a)
- calm2a (calmodulin 2a (phosphorylase kinase, delta))
- tent5aa (terminal nucleotidyltransferase 5Aa)
- adcy7 (adenylate cyclase 7)
- npy2r (neuropeptide Y receptor Y2)
- cadm1b (cell adhesion molecule 1b)

Identifier: DOID:1596
Synonyms: depression; depressive disorders; depressive neuroses; depressive neurosis; depressive syndrome; depressivity
Parent terms: is a mood disorder
Child terms with annotated genes: major depressive disorder (78)
